Organism: Macaca mulatta
Source: Gene Ontology annotations
Aspect: molecular function
Evidence codes: IEA electronic annotation; ISS sequence or structural similarity

Genes annotated directly (3):
- AKR1C1 (aldo-keto reductase family 1, member C1 (dihydrodiol dehydrogenase 1; 20-alpha (3-alpha)-hydroxysteroid dehydrogenase)): enables, ISS
- CBR1 (carbonyl reductase 1): enables, IEA
- LOC711440 (aldo-keto reductase family 1 member C3): enables, IEA

GO term: 15-hydroxyprostaglandin-D dehydrogenase (NADP+) activity
Catalysis of the reaction: NADP+ + (5Z,13E)-(15S)-9-alpha,15-dihydroxy-11-oxoprosta-5,13-dienoate = NADPH + H+ + (5Z,13E)-9-alpha-hydroxy-11,15-dioxoprosta-5,13-dienoate.
Identifier: GO:0047020
Parent terms: is a oxidoreductase activity, acting on the CH-OH group of donors, NAD or NADP as acceptor
